Organism: Saccharomyces cerevisiae S288C
Source: Gene Ontology annotations
Aspect: molecular function
Evidence codes: IBA biological aspect of ancestor; IDA direct assay; IEA electronic annotation; ISS sequence or structural similarity

Genes annotated directly (7):
- DIN7 (exodeoxyribonuclease DIN7): enables, IBA
- SLX1: enables, IDA PMID:12832395; IEA; IBA
- SLX4 (Slx4p): enables, IDA PMID:12832395; IEA
- DNA2 (bifunctional ATP-dependent DNA helicase/ssDNA endodeoxyribonuclease DNA2): enables, IDA PMID:15448135; IBA
- RAD27 (multifunctional nuclease RAD27): enables, IDA PMID:11825897; IDA (part of DNA replication, removal of RNA primer; occurs in nucleus) PMID:36672839; IBA; IEA
- YEN1 (crossover junction endodeoxyribonuclease): enables, ISS; IBA
- EXO1 (Rad2 family nuclease EXO1): enables, IDA PMID:12531018; IBA

Complexes and other annotated entities (1):
- SLX1-SLX4 structure-specific endonuclease complex: enables, IDA PMID:12832395

GO term: 5'-flap endonuclease activity
Catalysis of the cleavage of a 5' flap structure in DNA, but not other DNA structures; processes the 5' ends of Okazaki fragments in lagging strand DNA synthesis.
Identifier: GO:0017108
Synonyms: 5' flap endonuclease activity
Parent terms: is a DNA endonuclease activity, producing 5'-phosphomonoesters; is a flap endonuclease activity
